BL773 (TREX1)
Homo sapiens, Harmonizome dataset NURSA Protein Complexes

Set type: protein complex
Association: protein-protein complex associations by identification of protein in complex recovered using IP-MS
Measurement: protein complex by immuno-precipitation followed by mass spectrometry

Genes (221):
RPL13, CPLANE1, TRIM28, CD2BP2, FUS, RPS6, C5orf47, IQGAP1, RPSA, RPS9, RPS7, EFTUD2, TUBB, SEPTIN9, CHERP, SNRPB2, RPLP0, SH3KBP1, RSRC1, DDX3X, PRPF38A, RACGAP1, GAPDH, RPS3A, TRIP13,
RPL3, HSP90AB1, RPL8, H1-1, TUBB6, CWC22, NDRG1, PTPN21, SF1, RPL17P39, LRRC43, DDX42, PCBP3, FASN, LOC100128226, SRRM1, SF3B2, RPL15, RPL29, HSP90AA1, HIP1R, HSPA6, RPL7A, ESAM, SFSWAP,
GTF3C2, USP39, B4GALT6, PRPF40A, RIF1, RPA1, DCD, LUC7L3, RPL10, VIM, IK, VPS13A, PRPF3, RBM15, RPS4Y1, U2AF1, PRPF4, DDX5, TAF15, OSBPL3, S100A9, DDX23, SNRPA1, NONO, LGALS7B,
RPS3, SERPINB4, RPL6, S100A7A, DNAJC8, EIF4A1, GNL3, HNRNPF, HSPA2, NUP107, SEC16A, GTF2IRD2B, SHKBP1, RUNX2, CSF1R, S100A8, PRP4K, RPL19, PCBP2, SKA2, HSPA1B, RBM6, CACNA1A, RPL21, PCBP1,
CCAR1, ATP6V1H, GCN1, HNRNPA2B1, SNRNP200, PLD2, RPL5, ALYREF, SMU1, SHMT1, WTAP, NKRF, SF3B1, SART1, CCT4, GTF2I, SF3B4, ART3, SNRNP40, PSPC1, CCT2, U2AF2, RPL4, SRSF1, TUBB4B,
NPM1, HSPA1L, CYRIA, HNRNPH3, RBM39, KIF23, FYB1, RPS4X, SF3A2, RPL7, KCTD3, CDC5L, SKIC8, CNOT1, CD2AP, CPSF6, ACTG2, RBM25, PUF60, RPL23A, BRIX1, PDCD6, NUMA1, PGK1, TUBB3,
TUBA3E, PTBP1, RPL13A, NUDT21, RPL24, RPL10A, GTF2B, PDZD4, ATR, ATRIP, MYH9, EEF1A1, UBA52, ZC3H18, RPL9, RPL18, MATR3, SNRNP27, LOC653155, EPRS1, RBM10, RPS2, SRSF2, EEF1A2, RBM14,
HSPA5, HCFC1, TUBA1B, ACTG1, SRSF3, SRPK1, DHX15, SFPQ, HNRNPH2, HSPB1, HSPA8, HNRNPA1, EIF4A3, PRPF6, PRPF31, EIF4B, RBMXL1, DDX3Y, PAXBP1, RBM42, RPS8, TFIP11, RBMX, HNRNPK, LMNA,
SNRPN, DDX17, CCT7, FNBP4, CPSF7, SRSF7, PRPF8, HNRNPU, DHX9, SF3A3, SF3B3, U2SURP, TUBB2A, RBM17, CCDC150, CKAP5, ATF7IP, PPFIBP2, JUP, SF3A1, PRDX1
